Gene set: acetyl-11-ketoboswellic acid
Species: Homo sapiens
Database: Harmonizome dataset CTD Gene-Chemical Interactions
Link: http://ctdbase.org/detail.go?type=chem&acc=C094432
Set type: chemical
Association: gene-chemical associations by manual literature curation
Measurement: association by literature curation

Genes (13):
TOP1 MAPK3 MMP1 MAPK1 BAX IL1B TOP2A MMP2 MMP9 TNF BCL2 CASP3 PARP1
